Organism: Homo sapiens
Source: Harmonizome dataset GeneRIF Biological Term Annotations
Set type: biological term
Association: gene-biological term associations from literature-supported statements describing functions of genes
Measurement: association by literature curation

Genes (159):
PRKAA1, CADM4, MSH6, VDAC3, ARF6, VASP, CSNK1E, RACGAP1, PRKDC, CDK9, SLIT2, CAV1, THSD1, ARL2, TSPYL2, MUSK, APBB1IP, BRCA2, HIF1A, ITGB4, S100A4, ERBB3, MSH2, TTK, NAP1L1,
PRUNE1, DYNLT1, PYM1, RND2, IQGAP1, KIFC1, ZFYVE21, TTR, XRCC4, ACO1, PIP5K1B, WASF2, MMP8, SHH, LIG4, MYH9, HGF, RAD51, HSPA8, SIRPA, PCM1, ASPH, SRC, ILF3, XPO1,
TRIP13, XIAP, NEDD9, UBXN2B, PRNP, TELO2, ID1, MYOT, VCPIP1, TPPP, UBXN11, ERCC3, HELZ, FXN, LIMK1, RPS6, TP53, MAD2L1BP, VCP, TCF7L2, LRP1, AGAP2, SACK1H, FSCN1, PXN,
RAC1, DNASE1, PLA2G6, BCS1L, PTK2, STIM1, TIAM1, ANAPC5, ORAI1, KIF5B, VPS4B, APOBEC3G, GNL3, MAP3K11, GATA2, AKT2, MDM2, RAD52, TGFB1, SNAP25, AURKA, HEXIM1, LIG1, NFASC, CSNK2A1,
ELANE, CHMP2B, RND3, SAR1A, CDH1, HSPG2, CTSD, TNS3, CASQ2, KRT8, SET, RAP1A, MAPK14, FKBP6, MTOR, DVL2, LRRK2, CFL1, MDC1, ITGB1, TIA1, ARL4A, MAGI1, RND1, PPIA,
RN7SK, EIF2A, NUP98, ILF2, HSPA1B, COTL1, CHMP3, ITGA6, ARHGAP31, YKT6, GBF1, DHX29, PRKD1, ERBB2, CERT1, WNT5A, MAP2K1, RAB5A, BIRC2, PAK1, ANAPC4, MT-ND1, GSK3B, CPSF6, DIABLO,
ROCK2, INS, ITGA2, TRIO, PLCG1, TTI1, PLK1, PTEN, UPF1

Gene list: disassembly
